GO Biological Process Annotations 2025
Organism: Homo sapiens
Source: Harmonizome
curated annotations of genes with biological processes

GAS6 (regulation of oligodendrocyte apoptotic process; Any process that modulates the frequency, rate or extent of oligodendrocyte apoptotic process. (Gene Ontology, GO_1900141))
IRF2BPL (development of secondary female sexual characteristics; The process whose specific outcome is the progression of the secondary female sexual characteristics over time, from their formation to the mature structures. In female humans, these include growth of axillary and pubic hair, breast development and menstrual periods. Their development occurs in response to sex hormone secretion. (Gene Ontology, GO_0046543))
ELOB, ELOC, ZSWIM8 (target-directed miRNA degradation)
DHX36, DKC1, NAF1, PARN (telomerase RNA stabilization)
CTSL, FOXP3, TOX, ZFPM1 (CD4-positive, alpha-beta T cell lineage commitment; The process in which an immature T cell becomes committed to becoming a CD4-positive, alpha-beta T cell. (Gene Ontology, GO_0043373))
PHOX2B (retrotrapezoid nucleus development)
ADRA2A, ADRA2B, ADRA2C, CARTPT, CRH (regulation of epinephrine secretion; Any process that modulates the frequency, rate or extent of the regulated release of epinephrine. (Gene Ontology, GO_0014060))
AIRE (peripheral T cell tolerance induction)
CX3CL1, CX3CR1, FZD1, HILPDA, S100A9, SERPINB3 (autocrine signaling; Signaling between cells of the same type. The signal produced by the signaling cell binds to a receptor on, and affects a cell of the same type. (Gene Ontology, GO_0035425))
HMBOX1 (telomere-telomerase complex assembly)
CDA, LACC1 (regulation of nucleotide metabolic process; Any process that modulates the frequency, rate or extent of the chemical reactions and pathways involving nucleotides. (Gene Ontology, GO_0006140))
NAT10 (RNA acetylation)
ARMC1, CLUH, DNM1L, LRRK2, MAPT, MED12 (intracellular distribution of mitochondria; Any process that establishes the spatial arrangement of mitochondria within the cell. (Gene Ontology, GO_0048312))
ARHGEF2, SOX5, TEAD3 (asymmetric neuroblast division)
MPST, TSTD1 (cyanate catabolic process; The chemical reactions and pathways resulting in the breakdown of cyanate, NCO-, the anion of cyanic acid. (Gene Ontology, GO_0009440))
AQP11, AQP4, CLN3, MINDY4, SCT, SCTR (intracellular water homeostasis)
FGFR2, FLG2, KLK14, WNT10A (epidermis morphogenesis; The process in which the anatomical structures of the epidermis are generated and organized. The epidermis is the outer epithelial layer of a plant or animal, it may be a single layer that produces an extracellular material (e.g. the cuticle of arthropods) or a complex stratified squamous epithelium, as in the case of many vertebrate species. (Gene Ontology, GO_0048730))
CD27, CD70, LCK, PTPN6, TANK (CD27 signaling pathway)
AKR1C3, PRMT3 (negative regulation of isoprenoid metabolic process; Any process that stops, prevents, or reduces the frequency, rate or extent of the chemical reactions and pathways involving isoprenoid. (Gene Ontology, GO_0045827))
MEOX1, SFRP2 (sclerotome development; The progression of the sclerotome over time, from its initial formation to the mature structure. The sclerotome is the portion of the somite that will give rise to a vertebra. (Gene Ontology, GO_0061056))
TRMT10A, TRMT10B, TRMT5 (tRNA N1-guanine methylation)
CR1 (negative regulation of plasma cell differentiation)
C1orf115, PON3 (regulation of response to drug; Any process that modulates the frequency, rate or extent of response to drug. (Gene Ontology, GO_2001023))
UPP2 (dCMP metabolic process)
DNASE1, DNASE1L3 (regulation of neutrophil mediated cytotoxicity; Any process that modulates the rate, frequency or extent of neutrophil mediated killing of a target cell, the directed killing of a target cell by a neutrophil. (Gene Ontology, GO_0070948))
AKR1A1, XYLB (D-glucuronate catabolic process; The chemical reactions and pathways resulting in the breakdown of D-glucuronate, the D-enantiomer of glucuronate. (Gene Ontology, GO_0042840))
SPINK5, TGFB2 (regulation of hair follicle maturation; Any process that modulates the frequency, rate or extent of hair follicle maturation. (Gene Ontology, GO_0048819))
PLSCR1, PTDSS1, PTDSS2 (phosphatidylserine biosynthetic process; The chemical reactions and pathways resulting in the formation of phosphatidylserines, any of a class of glycerophospholipids in which the phosphatidyl group is esterified to the hydroxyl group of L-serine. (Gene Ontology, GO_0006659))
IL33 (negative regulation of macrophage proliferation)
ATG4A, ATG4B, ATG4C, ATG4D, SIRT6 (protein delipidation; The breakage of covalent bonds to detach lipid groups from a protein. (Gene Ontology, GO_0051697))
